# hereditary lymphedema IC

Organism: Rattus norvegicus
Source: Alliance of Genome Resources disease annotations
Evidence codes: IEA electronic annotation

A hereditary lymphedema characterized by autosomal dominant inheritance that has material basis in mutation in the GJC2 gene on chromosome 1q42.

Associated genes (1):
- Gjc2 (gap junction protein, gamma 2): implicated via orthology, IEA based on GJC2 (Hsa)

Identifier: DOID:0070208
Synonyms: LMPH1C; LYMPHATIC MALFORMATION 3
Parent terms: is a hereditary lymphedema; is a autosomal dominant disease
